Organism: Homo sapiens
Source: EHMN, ConsensusPathDB

Genes (3):
- SLC19A2 (solute carrier family 19 member 2)
- SLC19A3 (solute carrier family 19 member 3)
- SLC19A1 (solute carrier family 19 member 1)

Pathway: Vitamin B1 (thiamin) metabolism
